LINC00668 (long independently transcribed non-coding RNA 668)
Homo sapiens, LncTarD

Positively regulated targets (2):
- USP47 (ubiquitin specific peptidase 47): Colorectal cancer, ceRNA(miR-188-5p), cell proliferation(+);cell migration(+);apoptosis process(-);tumor malignant transformation(+); PMID 31233752
- VEGFA (vascular endothelial growth factor A): Oral squamous cell carcinoma, ceRNA(miR-297), cancer progression(+); PMID 28564590

Negatively regulated targets (6):
- CDKN2B (cyclin dependent kinase inhibitor 2B): Gastric cancer, histone modification, cell proliferation(+); PMID 27036039
- CDKN1C (cyclin dependent kinase inhibitor 1C): Gastric cancer, histone modification, cell proliferation(+); PMID 27036039
- CDKN1A (cyclin dependent kinase inhibitor 1A): Gastric cancer, histone modification, cell proliferation(+); PMID 27036039
- CDKN1B (cyclin dependent kinase inhibitor 1B): Gastric cancer, histone modification, cell proliferation(+); PMID 27036039
- KLF7 (KLF transcription factor 7): Non-small cell lung cancer, ceRNA(miR-193a), cell proliferation(+);cell invasion(+);cell migration(+);apoptosis process(-); PMID 31150989
- CDKN2A (cyclin dependent kinase inhibitor 2A): Gastric cancer, histone modification, cell proliferation(+); PMID 27036039

Targets, other relation (2):
- EZH2 (enhancer of zeste 2 polycomb repressive complex 2 subunit): Gastric cancer, interact with protein, cell proliferation(+); PMID 27036039
- SUZ12 (SUZ12 polycomb repressive complex 2 subunit): Gastric cancer, interact with protein, cell proliferation(+); PMID 27036039
